increased cytotoxic T cell cytolysis
Mus musculus, Mouse Genome Informatics, Mammalian Phenotype annotations of single-gene genotypes

increased ability of cytotoxic T cells to induce pathological breakdown of target cells

Identifier: MP:0013281
Parent terms: is a abnormal cytotoxic T cell cytolysis

Genes whose perturbation gives this phenotype (1):
- Cimap2 (ciliary microtubule associated protein 2): Cimap2<Retro>/Cimap2<Retro> PMID:25883318; Cimap2<Retro>/Cimap2<+> PMID:25883318
